Organism: Saccharomyces cerevisiae S288C
Source: Gene Ontology annotations
Aspect: molecular function
Evidence codes: IBA biological aspect of ancestor; IDA direct assay; IEA electronic annotation

Genes annotated directly (2):
- RRN7 (Rrn7p): enables, IDA PMID:18451108; IDA PMID:21921198; IEA; IBA
- RRN11 (Rrn11p): enables, IDA PMID:18451108; IEA; IBA

Complexes and other annotated entities (1):
- RNA polymerase I core factor complex: enables, IDA PMID:25132180

GO term: RNA polymerase I core promoter sequence-specific DNA binding
Binding to a regulatory region composed of the transcription start site and binding sites for transcription factors of the RNA polymerase I transcription machinery. This site is often referred to as the CORE element. In mammalian cells, the CORE element functions in conjunction with the Upstream Control Element (UCE), while in fungi, protozoa, and plants, the CORE element functions without a UCE.
Identifier: GO:0001164
Synonyms: RNA polymerase I CORE element sequence-specific DNA binding
Parent terms: is a core promoter sequence-specific DNA binding; is a RNA polymerase I transcription regulatory region sequence-specific DNA binding
